Organism: Homo sapiens
Source: ChEA3 tissue library, lymphatic
Content: genes co-expressed with the factor in samples of this tissue

Co-expressed genes (300):
DCAF1, TAF2, CCDC7, PIK3R4, FRYL, HMG20A, AFG1L, ZNF615, INSYN2B, GPATCH1, CPSF2, ASB7, MSH3, AP002962.1, GSG1, KRABD2, ZNF564, IDE, SLX4IP, DUSP18, CTD-2583A14.10, CILK1, ZNF407, AL023806.1, USP37,
XPO4, CCDC77, THAP5, PLEKHA8, CTB-52I2.4, DNAJC16, SPRTN, INTS2, PHOSPHO2, ZNF625, CCDC38, ZNF585B, GUF1, SYCP1, AC017081.1, AC017081.3, KIAA1958, C4orf46, KRT42P, STMND1, BTRC, RAB11FIP1P1, FSD1L, BNIP3P1, ARPP19,
VIPAS39, STYX, TEFM, SOCS7, RP11-134E15.2, CHD9, RP11-340I6.6, UFL1, TRDMT1, TRPM7, TAS2R64P, VN1R1, RSF1, VCPIP1, TNPO1P1, NSD1, CEP19, TPP2, EMSY, ADAM17, ASZ1, DNAAF6, TRMT10A, SERBP1P5, ZNF134,
ARMC3, UGT2A1, RNF39, FAM117B, VPS26C, TMEM184C, CH507-42P11.1, CYP20A1, SHOC2, NOL8, RAB3GAP1, CLOCK, EIF2S3B, GRAMD4P3, ZNF101P2, CHP2, ZSCAN12, SCYL2, CIMAP1A, TMPRSS12, GAPDHP1, CTD-2192J16.24, RP1-303A1.1, WDR5B, CTB-134H23.2,
RPS11P6, NFYA, GPR180, RP11-314A15.2, RP11-613M10.9, PDCD6IPP1, RP11-274B21.1, SLC35E2A, CYP2W1, AC016716.1, UTP25, CXorf58, RP11-1070B7.3, RP11-466F5.9, AC019070.1, NEK5, IGHVII-20-3, CCDC81, RBL1, RP11-428G5.4, U91328.2, RPRD2, MYNN, CDNF, RP11-729L2.2,
EXOC1, SLC38A1, RP11-463D19.2, AQR, HNRNPA1P12, SENP1, UTP15, AC008268.2, ACTR8, ZNF324, CPLANE2, QTRT2, ZW10, AMIGO3, NRADDP, VPS8, ZIM3, CNN3P1, EPC2, RP3-514P16.1, RP11-51L5.7, ZBED6, RP4-791C19.1, HBS1L, HSPA1L,
ZFYVE1, KICS2, C1GALT1, HSFX1, PDIK1L, SUMF1, TPR, CACUL1, ZNF484, RP11-347H15.2, XXBAC-B562F10.12, KCNJ14, RP5-935K16.2, CEP295, PTGES3P3, SLC25A6P6, IGHV3OR16-12, TRAF6P1, IGHV3-52, KDM5A, AC012066.1, ZNF736P8Y, AC020983.5, FAM185A, PMS2P11,
RP11-510I21.1, AP000721.4, DUSP11, RNF5P1, NCAPD2P1, ASCC1, RP5-994D16.12, ZC3H11D, NBPF17P, RP11-215G15.4, USP9X, POGK, AC007041.2, RIF1, RP5-994D16.11, SLF2, DZANK1, PABPC1P10, SLC25A41, ZNF124, RNF34, RPS7P14, ZNF879, DMRTC1, PHF3,
TRAPPC11, RP11-435F17.1, IGHV3-72, SEC22A, SHPRH, SDR42E1, UBE2L5, FRS2, GDAP2, CTD-2192J16.20, MUC20P1, CLASP1, DDX10P2, SV2C, FAM209A, SBNO1, RP11-244H3.4, CRLF3, GOLGA8S, EFCAB10, SEPSECS, TFIP11, MFSD8, PHTF1, TRIP11,
DPH6, NUP153, DDX6, AP3B2, ZNF836, ARL13B, ZNF286A, SLC9A6, IL5RA, PHF20, RP11-791G16.2, PROSER1, BRCC3, TRIM32, BRAP, POFUT3, TSEN2, LRRC37A15P, ZNF280B, ARSB, GEMIN5, AKAP9, YEATS2, EBLN2, CSTF1,
BNIP2, SPRY3, PIPSL, SYNRG, CCDC90B, ZFP3, RP11-526D8.11, CSNK1G3, CMTR2, DELEC1, MTMR12, CTD-2651B20.5, CDC20P1, CEP135, POLH, RNF168, HELZ, IGHV4-28, RP11-680E19.1, ZNF292, AC009060.2, NIPA1, UGGT1, IGKV3D-15, MBOAT4,
ZNF142, MTBP, MMGT1, DCAF7, NRL, CEP57L1, GOLPH3L, PCARE, ZBTB1, ANKRD17, OSBPL3, CNOT1, ZNF621, ZNF713, THAP6, DMRTC1B, LANCL3, TUBGCP4, PRR14L, ADAMTSL3, METTL14, FBXW4P1, HUWE1, FUNDC1, BBS9

Transcription factor: ZNF41 (zinc finger protein 41)
